Organism: Xenopus tropicalis
Source: Gene Ontology annotations
Aspect: cellular component
Evidence codes: IBA biological aspect of ancestor

Genes annotated directly: is active in, IBA (12):
septin9, septin5, septin12, septin2, septin6, septin7, septin4, septin8, septin10, septin11, septin5.2, septin3

GO term: septin ring
A tight ring-shaped structure that forms in the division plane at the site of cytokinesis; composed of members of the conserved family of filament-forming proteins called septins as well as septin-associated proteins. This type of septin structure is observed at the bud neck of budding fungal cells, at the site of cell division in animal cells, at the junction between the mother cell and a pseudohyphal projection, and also within hyphae of filamentous fungi at sites where a septum will form.
Identifier: GO:0005940
Parent terms: is a septin cytoskeleton; part of cytoskeleton; part of cell cortex
